Gene list: morphological abnormality of the pyramidal tract
Species: Homo sapiens
Database: Harmonizome dataset HPO Gene-Disease Associations
Description: Any structural abnormality of the pyramidal tract, whose chief element, the corticospinal tract, is the only direct connection between the brain and the spinal cord. In addition to the corticospinal tract, the pyramidal system includes the corticobulbar, corticomesencephalic, and corticopontine tracts. (Human Phenotype Ontology, HP_0002062)
Link: http://compbio.charite.de/hpoweb/showterm?id=HP:0002062
Set type: phenotype
Association: gene-phenotype associations by mapping disease genes to disease phenotypes
Measurement: association by data aggregation

Genes (28):
- ATXN10 (ataxin 10)
- GAN (gigaxonin)
- NIPA1 (NIPA magnesium transporter 1)
- L2HGDH (L-2-hydroxyglutarate dehydrogenase)
- CTC1 (CST telomere replication complex component 1)
- FKTN (fukutin)
- SLC25A15 (solute carrier family 25 member 15)
- ATXN8OS (ATXN8 opposite strand lncRNA)
- DPYS (dihydropyrimidinase)
- ATL1 (atlastin GTPase 1)
- L1CAM (L1 cell adhesion molecule)
- VAPB (VAMP associated protein B and C)
- MAPT (microtubule associated protein tau)
- PLP1 (proteolipid protein 1)
- SPG7 (SPG7 matrix AAA peptidase subunit, paraplegin)
- ALS2 (alsin Rho guanine nucleotide exchange factor ALS2)
- SPAST (spastin)
- PLA2G6 (phospholipase A2 group VI)
- PRKRA (protein activator of interferon induced protein kinase EIF2AK2)
- SLC6A3 (solute carrier family 6 member 3)
- WASHC5 (WASH complex subunit 5)
- ATXN8 (ataxin 8)
- TREX1 (three prime repair exonuclease 1)
- SLC2A1 (solute carrier family 2 member 1)
- SLC19A3 (solute carrier family 19 member 3)
- SPG11 (SPG11 vesicle trafficking associated, spatacsin)
- KCNC3 (potassium voltage-gated channel subfamily C member 3)
- SOD1 (superoxide dismutase 1)
